OTU1
Saccharomyces cerevisiae, YeastEnrichr library GO Biological Process 2018

Set type: genes annotated to a Gene Ontology biological process

Genes (68):
- ADA2 (chromatin-binding transcription regulator ADA2)
- CKB2 (casein kinase 2 regulatory subunit CKB2)
- RVB2 (RuvB family ATP-dependent DNA helicase reptin)
- STD1 (Std1p)
- ABF2 (DNA-binding protein ABF2)
- HAP3 (Hap3p)
- CAF120 (Caf120p)
- MLP2 (Mlp2p)
- NUT1 (Nut1p)
- RPD3 (histone deacetylase RPD3)
- SPT21 (Spt21p)
- SET2 (histone methyltransferase SET2)
- SGF11 (SAGA histone acetyltransferase complex subunit SGF11)
- BUD27 (prefoldin-like protein)
- GSM1 (Zn(II)2Cys6 transcription factor GSM1)
- HFI1 (Hfi1p)
- SIN3 (transcriptional regulator SIN3)
- SIF2 (Sif2p)
- CTR9 (Ctr9p)
- PCL9 (Pcl9p)
- MSA1 (Msa1p)
- MATALPHA1 (transcriptional co-activator mating type protein alpha)
- HMO1 (Hmo1p)
- SWI1 (Swi1p)
- SPT4 (transcription elongation factor SPT4)
- MOT1 (DNA-binding ATPase)
- SPT3 (transcriptional regulator SPT3)
- HMRA1 (Hmra1p)
- SSL1 (TFIIH/NER complex subunit SSL1)
- SET3 (histone-binding protein SET3)
- SEC13 (GTPase-activating protein SEC13)
- CHS5 (Chs5p)
- SFH1 (Sfh1p)
- CCR4 (CCR4-NOT core exoribonuclease subunit CCR4)
- CKA2 (casein kinase 2 catalytic subunit CKA2)
- SWI5 (DNA-binding transcription factor SWI5)
- SPT7 (SAGA histone acetyltransferase complex subunit SPT7)
- HOS2 (histone deacetylase HOS2)
- CIN5 (Cin5p)
- HAP5 (Hap5p)
- MSA2 (Msa2p)
- SEF1 (Sef1p)
- CKB1 (casein kinase 2 regulatory subunit CKB1)
- NUP133 (Nup133p)
- CKA1 (casein kinase 2 catalytic subunit CKA1)
- TOD6 (Tod6p)
- RSC30 (Rsc30p)
- CSR2 (Csr2p)
- RVB1 (RuvB family ATP-dependent DNA helicase pontin)
- BUD14 (protein phosphatase regulator BUD14)
- RTF1 (RNA polymerase-associated protein)
- NUP53 (FG-nucleoporin NUP53)
- ESA1 (NuA4 histone acetyltransferase complex catalytic subunit ESA1)
- MET32 (Met32p)
- CAF4 (Caf4p)
- TOP1 (DNA topoisomerase 1)
- RTG2 (Rtg2p)
- FKH1 (forkhead family transcription factor FKH1)
- SPT5 (transcription elongation factor SPT5)
- NUP120 (Nup120p)
- HOS3 (histone deacetylase)
- MET28 (Met28p)
- CAF40 (CCR4-NOT core subunit CAF40)
- NUT2 (mediator complex subunit NUT2)
- DOT6 (Dot6p)
- TAF13 (Taf13p)
- CRF1 (Crf1p)
- HHO1 (histone H1)
